Set: LINC02132
Species: Homo sapiens
Database: Enrichr library lncHUB lncRNA Co-Expression
Set type: genes whose expression correlates most with the named gene across public RNA-seq samples
Resource: https://amp.pharm.mssm.edu/lnchub/

Genes (100):
TLR10 CLECL1 MS4A1 FUT7 IL40 ZC3H12D LYL1 MAP4K1 SIT1 VPREB3 FCER2 IL21R WDFY4 MEF2B TIPE2 SNX20 RASAL3 MFNG WAS KBTBD8 SLAMF6 PLA2G2D SP140 CORO1A EBI3
CD19 BORCS8-MEF2B KLHL6 IRF8 BFSP2 GMFG TNFRSF13C PTPN6 TBC1D10C IKZF1 ARHGAP9 NCF1 ACAP1 LTB SEPTIN1 IL12RB1 CD83 BLK POU2F2 HCLS1 TMC8 GCSAM CD22 CARMIL2 ARHGAP25
TRAF3IP3 VAV1 LY86 POU2AF1 CD48 TLR9 CD72 RHOH DTX1 CNR2 LPXN PTPRCAP TNFRSF17 GRAP BATF ICAM3 LAT2 CD180 P2RX5 LY9 GNGT2 SPMIP7 HVCN1 NIBAN3 HMHB1
LIMD2 SASH3 IL16 CD27 HLA-DOB FCRL3 PAX5 BTK FERMT3 FCMR CD37 CSK CD53 LTA SHISAL2A STAG3 GPR18 RAC2 ARHGAP30 TIFAB HCST LAPTM5 CD79B GPSM3 CD79A
